Organism: Homo sapiens
Source: ChEA3, ARCHS4 co-expression library
Content: the 300 genes whose expression follows the factor's most closely across public RNA-seq samples

Co-expressed genes (300):
RPL18AP17, FMO8P, MTND2P21, MRPS18CP4, WDR18, SSX1, ACOT2, SRSF9, ATP5F1B, MTND4P6, AKR1E2, SMARCB1, C1QBP, TRPT1, POLDIP2, HSPBP1, SLC39A3, MRPS2, MDH2, ANO5, FARSA, RALY, IFRD2, UBE2I, IMP3,
MRPS34, GLIS2, LAGE3, IGHJ1P, FKBP11, PSMC1P7, CFL1, FLYWCH2, YWHAQ, MLF2, SNRPB, PIH1D1, DDX54, POLD2, PUF60, RITA1, DUT, UQCC3, SF3B4, PRELID1, HNRNPC, EIF3G, NAP1L4, CCT7, TP53RK,
FOXR1, KTI12, SUMO3, CSNK2B, PFN1, MRPL12, GRWD1, RBM42, NUBP2, ACTL10, LSM4, RBM14, THOC3, PRPF31, MRPL4, MAF1, WASF1, RBM17, JPT1, PAFAH1B3, MTND2P5, CLTA, ELL2P2, UNG, KLHDC3,
COPE, MRPL37, PRMT1, ARL2BP, RNPS1, LDOC1, NUDC, PTPRCAP, HDHD5, SCAND1, DPP10, PPP2R1A, MRPL41, OR2C3, SPSB3, GET4, MRPL28, EFCC1, CXXC1, HNRNPKP4, IDH2, POP7, CYC1, CICP3, PDCD2L,
TUFM, APEX1, RNF5, MCAT, MRPS26, STRIP1, RPUSD1, AVP, KEAP1, ARL6IP4, AURKAIP1, MRPL38, FAM199X, RUVBL2, CHTF8, SNAPC2, ADRM1, COASY, MLST8, PPP1CA, CCT3, CHCHD2, HOOK3, DPRX, PPP4C,
NDUFB10, ERP29P1, RPL18, PHB1, ZNF837, TLCD2, FADD, MZT2B, NDUFV1, PA2G4, RPL29, SLC25A1, SEPHS2, UQCRC1, TRIP6, SSNA1, SGTA, SNRPA, COX5A, TMEM147, IGHJ1, CFAP119, AAMP, CDIPT, RPP25,
RPL8, FAM30C, TMX2, HNRNPCL1, RPS5, ANAPC1P1, SIGMAR1, SMURF2P1, DNAL4, CLPP, PRSS57, CCDC86, DDRGK1, RRP9, SLBP, CTU2, TMEM160, BRK1, LMAN2, USP10, CCR10, MRPL43, MPV17L, RAB35, HMGB3P6,
CHTOP, YPEL5P1, CSPG4P11, STOML2, CCT2, BYSL, FKBP4, LYPLA2, NSFL1C, CCDC97, TMUB1, PRMT5, TBCC, B3GNT8, CMC4, SNX17, VPS72, HHEX, THAP11, EIF5AP4, TRAJ11, SCCPDH, DPP3, RANBP1, PRPF40B,
EEF1G, ZNF735, OR4F16, OR4F29, MIIP, HNRNPA1L2, ZNF138, MRPL2, PRAMEF4, FAAP100, CCDC122, RAN, NOB1, ZBTB9, INTS5, PCSK7, MRPL9, ATP6AP1, BSPH1, RBMX, MCRIP2, RBM4, EIF4H, PPP1R3C, FRK,
DUXA, SERBP1P6, HMGN1, PDZK1P1, FAM221A, PEAK1, PYGO2, TRADD, IMPDH1, RTL8C, KHDC1P1, HMGN2P28, GIMAP6, DNAAF2, NDUFS8, FANCF, CENPB, GPAA1, CHST13, ACTB, EDF1, NIPSNAP1, HNRNPA1P17, FTH1P1, ARF1,
PHF20L1, ZHX3, AIP, TRAP1, SULT1B1, FAM228B, TMEM212, PSMD2, HLA-DQA1, RPS2P5, NOL12, WTIP, SLC25A38, ITPA, CS, SHISA5, TIMM13, MIF, PRAMEF19, NAPRT, EIF4A3, ARMC6, RTN3, SEC13, CCDC71,
ARPIN, YWHAEP1, GCSHP5, PGLS, PXMP2, YTHDF2, KIR3DX1, SLC25A6, ALG3, GLO1, UBE2NP1, HINT2, PDCD6, PSME3, SPATA7, PPP5C, PSMB10, ZSCAN5B, SFT2D2, WDR5, DCTPP1, RMDN3, BCL2L12, WDR77, MBOAT7

Transcription factor: ZNF174 (zinc finger protein 174)
